Organism: Homo sapiens
Source: Gene Ontology annotations
Aspect: biological process
Evidence codes: IMP mutant phenotype

Genes annotated directly (1):
- KAT7 (lysine acetyltransferase 7): involved in, IMP (regulates DNA replication origin binding) PMID:21856198

Further genes annotated to more specific terms (9):
- ATRX (ATRX chromatin remodeler)
- BLM (BLM RecQ like helicase)
- DDI1 (DDI proteasomal shuttling factor 1)
- DDI2 (DDI proteasomal shuttling factor 2)
- DDX11 (DEAD/H-box helicase 11)
- NSMCE3 (NSE3 component of SMC5/6 complex)
- RTF2 (replication termination factor 2)
- SPIDR (scaffold protein involved in DNA repair)
- TIMELESS (timeless circadian regulator)

GO term: response to hydroxyurea
Any process that results in a change in state or activity of a cell or an organism (in terms of movement, secretion, enzyme production, gene expression, etc.) as a result of a hydroxyurea stimulus.
Identifier: GO:0072710
Synonyms: response to HU
Parent terms: is a response to nitrogen compound
Child terms with annotated genes: cellular response to hydroxyurea (9)
